GO term: acetyltransferase activity
Species: Xenopus tropicalis
Database: Gene Ontology annotations
Description: Catalysis of the transfer of an acetyl group to an acceptor molecule.
Identifier: GO:0016407
Synonyms: acetylase activity
Parent terms: is a acyltransferase activity, transferring groups other than amino-acyl groups
Child terms with annotated genes: N-acetyltransferase activity (50); O-acetyltransferase activity (7); S-acetyltransferase activity (3); C-acetyltransferase activity (6); platelet-activating factor acetyltransferase activity (1); tRNA uridine(34) acetyltransferase activity (1)
Aspect: molecular function
Evidence codes: IBA biological aspect of ancestor; IEA electronic annotation

Genes annotated directly (2):
- gtf2b (general transcription factor 2B): enables, IBA
- XB22062350 (provisional ortholog of N-acetyltransferase 2): enables, IEA

Further genes annotated to more specific terms (66):
- acat1 (acetyl-CoA acetyltransferase 1)
- hadhb (hydroxyacyl-CoA dehydrogenase trifunctional multienzyme complex subunit beta)
- kat6a (K(lysine) acetyltransferase 6A)
- ncoa1 (nuclear receptor coactivator 1)
- naa10 (N(alpha)-acetyltransferase 10, NatA catalytic subunit)
- kat2a (K(lysine) acetyltransferase 2A)
- crat (carnitine O-acetyltransferase b)
- nat10 (N-acetyltransferase 10 (GCN5-related))
- naa20 (N(alpha)-acetyltransferase 20, NatB catalytic subunit)
- elp3 (elongator acetyltransferase complex subunit 3)
- casd1 (CAS1 domain containing 1)
- naa50 (N(alpha)-acetyltransferase 50, NatE catalytic subunit)
- nat8.6 (N-acetyltransferase 8 gene 6)
- gcat (glycine C-acetyltransferase)
- kat2b (K(lysine) acetyltransferase 2B)
- ncoa3 (nuclear receptor coactivator 3)
- crebbp (CREB binding protein)
- acat2 (acetyl-CoA acetyltransferase 2)
- gnpnat1 (glucosamine-phosphate N-acetyltransferase 1)
- nat8.7 (N-acetyltransferase 8 gene 7)
- nat8.3 (N-acetyltransferase 8 gene 3)
- nat8b.2 (N-acetyltransferase 8B gene 2)
- dlat (dihydrolipoamide S-acetyltransferase)
- esco1 (establishment of sister chromatid cohesion N-acetyltransferase 1)
- nat8l (N-acetyltransferase 8 like)
- naa60 (N(alpha)-acetyltransferase 60, NatF catalytic subunit)
- gtf3c4 (general transcription factor IIIC subunit 4)
- meaf6 (MYST/Esa1-associated factor 6)
- ep300 (E1A binding protein p300)
- nat8 (N-acetyltransferase 8 gene 1)
- atat1 (alpha tubulin acetyltransferase 1)
- naa80 (N(alpha)-acetyltransferase 80, NatH catalytic subunit)
- naa40 (N(alpha)-acetyltransferase 40, NatD catalytic subunit)
- nat8.4 (N-acetyltransferase 8 gene 4)
- ing3 (inhibitor of growth family member 3)
- fasn (fatty acid synthase)
- nat8.2 (N-acetyltransferase 8 gene 2)
- LOC100494829 (dihydroxyacetone phosphate acyltransferase)
- taf1 (TATA-box binding protein associated factor 1)
- LOC116409860 (diamine acetyltransferase 2-like)
- esco2 (establishment of sister chromatid cohesion N-acetyltransferase 2)
- bloc1s1 (biogenesis of lysosomal organelles complex 1 subunit 1)
- kat5 (K(lysine) acetyltransferase 5)
- hat1 (histone acetyltransferase 1)
- acaa1 (acetyl-CoA acyltransferase 1)
- acaa2 (acetyl-CoA acyltransferase 2)
- lpcat4 (lysophosphatidylcholine acyltransferase 4)
- LOC116409859 (diamine acetyltransferase 2-like)
- crata (carnitine O-acetyltransferase a)
- nat8.5 (N-acetyltransferase 8 gene 5)
- kat8 (K(lysine) acetyltransferase 8)
- nat14 (N-acetyltransferase 14 (GCN5-related, putative))
- kat7 (lysine acetyltransferase 7)
- gnpat (glyceronephosphate O-acyltransferase)
- LOC100489681 (probable N-acetyltransferase camello)
- mcm3ap (minichromosome maintenance complex component 3 associated protein)
- cml
- satl1 (spermidine/spermine N1-acetyl transferase like 1)
- pafah1b2 (platelet activating factor acetylhydrolase 1b catalytic subunit 2)
- nat9 (N-acetyltransferase 9)
- sat1 (spermidine/spermine N1-acetyltransferase 1)
- sat2 (spermidine/spermine N1-acetyltransferase family member 2)
- aanat (aralkylamine N-acetyltransferase)
- naa30 (N(alpha)-acetyltransferase 30, NatC catalytic subunit)
- chat (choline O-acetyltransferase)
- pdhx (pyruvate dehydrogenase complex component X)
